GO term: centrosome
Species: Gallus gallus
Database: Gene Ontology annotations
Description: A structure comprised of a core structure (in most organisms, a pair of centrioles) and peripheral material from which a microtubule-based structure, such as a spindle apparatus, is organized. Centrosomes occur close to the nucleus during interphase in many eukaryotic cells, though in animal cells it changes continually during the cell-division cycle.
Identifier: GO:0005813
Parent terms: is a microtubule organizing center
Child terms with annotated genes: pericentriolar material (15); spindle pole centrosome (10); centriolar satellite (52)
Aspect: cellular component
Evidence codes: IBA biological aspect of ancestor; IDA direct assay; IEA electronic annotation; ISS sequence or structural similarity

Genes annotated directly (13):
- USP33 (ubiquitin specific peptidase 33): located in, IEA | part of, IEA
- TRIM32 (tripartite motif containing 32): is active in, IEA
- DCAF1 (DDB1 and CUL4 associated factor 1): is active in, IEA | located in, IEA
- RAB8A (RAB8A, member RAS oncogene family): located in, ISS
- NDC80 (NDC80, kinetochore complex component): is active in, IEA | located in, IEA
- KIZ (kizuna centrosomal protein): is active in, IBA | located in, IEA; ISS
- FBXO41 (F-box protein 41): is active in, IEA
- NDEL1 (nudE neurodevelopment protein 1 like 1): located in, IEA | is active in, IBA
- CEP63 (centrosomal protein 63): is active in, IBA | located in, IDA PMID:19182792; IEA
- DTX4 (deltex E3 ubiquitin ligase 4): is active in, IEA
- TALPID3: is active in, IBA | located in, IDA PMID:19144723; IEA
- PCM1 (pericentriolar material 1): colocalizes with, IEA | located in, IEA; ISS
- NPM1 (nucleophosmin): is active in, IBA | located in, ISS

Genes annotated directly: located in, IEA (249):
A0A8V0XAL5, A0A8V0ZSH6, A0A8V1ABB1, ACTR1A, AHI1, ALPK1, APC, ARL2, ARL2BP, ARL2BPL, ARL3, ATM, AXIN2, B9D1, BBS4, BBS7, BCCIP, BICD1, BICD2, BICDL1, BIRC6, BRCA2, BRSK1, C2CD3, CADPS2,
CCDC141, CCDC146, CCDC66, CCDC84, CCNB1, CCNF, CCSAP, CCT4, CCT8, CDC16, CDC27, CDK1, CDK2, CDK5RAP2, CDK5RAP3, CDK6, CDKL5, CENPF, CEP112, CEP120, CEP128, CEP162, CEP170, CEP192, CEP290,
CEP350, CEP41, CEP55, CEP70, CEP76, CEP89, CEP95, CFAP58, CHD4, CIB1, CKAP5, CLASP1, CLASP2, CLIC2, CNTRL, CSNK1A1, CSNK1D, CTDP1, CTNNB1, CUL3, CYLD, DCAF12L2, DCTN3, DCTN4, DCTN6,
DDX11, DNAI1, DYNC1H1, DYNC1I2, DYNC2LI1, DZIP1, ECPAS, EFHC1, ENKD1, ERC1, EXOC4, FAM110A, FAM110B, FAM161A, FBF1, FBXL13, FBXL7, FEZ1, FIGN, FIGNL2, FLCN, FLII, GEN1, GIT1, GNAI3,
GSG2, H2AX, HAUS1, HAUS3, HAUS6, HEPACAM2, HMMR, HNRNPU, IFT140, IFT22, IFT27, IFT57, IFT74, IFT81, IFT88, ILK, IQCB1, IST1, KAT2A, KAT2B, KATNA1, KATNAL1, KATNB1, KIAA0753, KIAA1217,
KIF13A, KIF15, KIF20B, KIF24, KIF2B, KIFC2, KLHL21, KLHL22, LATS1, LATS2, LOC100858984, LOC107051263, LOC121112063, LOC417131, LOC420294, LRWD1, MAD1L1, MAP1S, MAP2K1, MAP7D1, MAP7D2, MAPRE1, MIB1, MKKS, MKS1,
MLLT11, MPHOSPH9, NDRG1, NEK1, NEK7, NEK8, NEUROD4, NFS1, NPHP4, NR3C1, NSFL1C, NUDCD2, NUDT21, NUF2, NUP62CL, OBSL1, ODF1, PARD6A, PARP3, PCGF5, PCNA, PCNT, PIBF1, PKHD1, PLEKHA7,
PLK4, POC1B, PPP1R42, PPP2R5A, PRKAR1A, PRKAR2A, PRKAR2B, PSEN1, PSEN2, PSKH1, PTK2, RAB11FIP3, RAB34, RAB3IP, RABGAP1, RABL3, RAD18, RAD51D, RAP1GAP2, RGCC, RGS14, RILPL1, RILPL2, RMDN1, RPGR,
RPGRIP1L, RRP7A, RTRAF, RTTN, SCLT1, SIRT2, SKA3, SLAIN2, SLC1A4, SLF1, SLMAP, SNCG, SPAST, SSX2IP, STIL, STOX1, TBC1D24L, TBC1D31, TBCCD1, TBCD, TCHP, TEDC1, TESK1, TEX12, TMEM67,
TOPBP1, TPGS1, TRAF3IP1, TRAF5, TTC28, TTC39A, TUBE1, TUBGCP2, TUBGCP3, TUBGCP4, TUBGCP5, TUBGCP6, TXNDC9, UBXN2B, USP20, UVRAG, VPS4A, VPS4B, WDR34, WDR35, WDR90, WRN, YES1, ZFYVE26

Genes annotated directly: is active in, IBA | located in, IEA (73):
AKAP9 AKNA ALMS1 ALS2 ARHGEF10 AURKB C7orf31 CALM1 CCDC28B CCDC77 CCDC88A CCDC92 CCP110 CDC14A CDC14B CENPJ CEP126 CEP135 CEP152 CEP164 CEP250 CEP295 CEP43 CEP44 CEP57
CEP78 CEP83 CEP85 CEP97 CFAP96 CNTLN CROCC CSPP1 DCTN2 DISC1 DYNC1LI1 DYNLRB1 ESPL1 FOPNL HAUS8 HOOK3 HSPB11 IFT20 KIF2A LRRC45 LRRCC1 LUZP1 MAP10 MPLKIP MZT1
MZT2B NDE1 NEK2 NIN NME7 NUMA1 ODF2 OFD1 PAFAH1B1 PLK1 PLK2 PLK3 PPP2R3C ROCK2 SASS6 SDCCAG8 SPICE1 TA3 TUBD1 UNC119 WRAP73 XRCC2 ZFYVE19

Genes annotated directly: is active in, IBA (22):
A0A3Q2UD49, CALM2, CALML3, CCDC15, CEP85L, CETN2, CETN4, CKAP2L, DYNC1LI2, DYNLRB2, FBXW11, GPATCH11, HAUS2, HOOK1, LOC107053365, LOC776720, NEDD1, PDE4DIP, SSNA1L, TACC3, TCP10, TTC12

Genes annotated directly: colocalizes with, IEA (10):
ABRAXAS2 ATF4 ATP6V0D1 ATP6V1D CAMSAP2 CEP131 NEK9 RAB11A RPS7 TCTEX1D2

Genes annotated directly: located in, IEA; ISS (6):
DCLRE1B, TAPT1, DTL, GNAI1, MASTL, HSF1

Genes annotated directly: part of, IEA (4):
GLE1, ITSN2, ORC2, ZNF365

Genes annotated directly: colocalizes with, IEA | located in, IEA (6):
CDC42 CIR1 NEK6 RBBP6 TRIP4 WDR60

Genes annotated directly: located in, ISS; IEA (8):
- BCL2L1 (BCL2 like 1)
- CCDC61 (coiled-coil domain containing 61)
- CHEK1 (checkpoint kinase 1)
- DCTN1 (dynactin subunit 1)
- FAM46C (family with sequence similarity 46 member C)
- GNAI2 (G protein subunit alpha i2)
- LIMK2 (LIM domain kinase 2)
- SAXO6 (stabilizer of axonemal microtubules 6)

Further genes annotated to more specific terms (33):
ALDOB, BBS2, BBS5, CCDC112, CCDC14, CCDC18, CCDC57, CENPU, CFAP263, CSTPP1, DLGAP5, DYRK3, EXOC7, FNIP2, KNSTRN, KRT18, LCK, LRRC49, MCRS1, MICALL1, NUBP2, PATJ, PAX2, PIK3R5, PRKCQ,
RAC1, RASSF7, SPOUT1, TEX9, TMEM63A, TNKS2, TRAT1, ZMYND10
